Organism: Mus musculus
Source: Rat Genome Database disease ontology annotations
Evidence codes: IAGP association of genotype and phenotype; ISO sequence orthology

Genes annotated directly (5):
- Nbn (nibrin): IAGP from MouseDO; ISO from OMIM; ISO from ClinVar PMID:10398434; 1 more
- Flna (filamin, alpha): ISO from ClinVar PMID:18414213
- Gck (glucokinase): ISO from ClinVar PMID:14517956
- Sdhb (succinate dehydrogenase complex, subunit B, iron sulfur (Ip)): ISO from ClinVar PMID:15987702
- Ercc6 (excision repair cross-complementing rodent repair deficiency, complementation group 6): ISO from ClinVar PMID:18414213

Disease: Nijmegen breakage syndrome
A syndrome characterized by chromosomal instability, microcephaly, growth retardation, immunodeficiency, cellular hypersensitivity to X-rays, and predisposition to cancer that has material basis in homozygous or compound heterozygous mutation in NBN on chromosome 8q21.3.
Identifier: DOID:7400
Synonyms: ataxia-telangiectasia variant 1; ataxia-telangiectasia variant V1; At-V1; autosomal recessive nonsyndromal microcephaly with normal intelligence; Berlin Breakage Syndrome; Immunodeficiency, Microcephaly, And Chromosomal Instability
Parent terms: is a autosomal recessive disease; is a syndrome; is a DNA Repair-Deficiency Disorders
